SCRT1 (scratch family transcriptional repressor 1)
Homo sapiens, ChEA3 tissue library, fibroblast

Content: genes co-expressed with the factor in samples of this tissue

Co-expressed genes (300):
PCSK1N, GRM5, KIF5C, SNAP25, HLF, NSG2, TTBK1, CSRNP3, SNAP91, KIDINS220, GPRIN3, DUSP26, MAP3K10, BCL2L1, NCAM2, IGF1, CYFIP2, DCLK1, MYT1L, CNTN1, CRY2, DUSP8, SCAMP5, RRAGD, KRTAP5-2,
XPR1, MTCL3, GRIA2, BRSK1, FAT3, PODXL2, SYT1, FBXL21P, TRIM9, TMOD2, DLX2, DLX1, DTX3, RARB, SLC4A10, ABCD2, BRINP2, R3HDM2P1, APBB1, PEG10, NRSN1, PIK3R1, RIMBP2, KIF1A, ADGRB2,
ADGRB3, SLC23A2, PSD, CPLX1, RUFY3, EFNA3, HERC1, CEP85L, COL25A1, CLASP2, FAM171A2, PPM1L, HS6ST3, CLCN4, UBC, NCOA1, PITPNM1, FOXK1, NRXN2, DOCK3, SPTBN1, MATR3, CAMK4, APC, KBTBD11,
THSD7A, SBF1, SBF2, LMTK3, SYP, CPE, IRF2BP1, ATP6V0E2, ASTN1, STMN4, ASCL5, KRTAP5-1, BRINP1, DDX24, ATRNL1, CA11, GTPBP1, FOXO6, SLC8A3, NAP1L2, TRIL, PPFIA2, CDK5R2, NCAM1, DLG2,
SLC22A17, BRINP3, LRP1B, OLFM3, ENHO, NGRN, NBEA, BIRC6, EGF, RELL2, LMTK2, SEPTIN3, SUSD4, ITPR1, GOLGA2P7, RAPGEF4, AC012078.2, GPC5, POU2AF3, SYNE1, BLTP1, PCDHAC1, ZNF609, FKBP8, SPAG6,
ANK2, ZDHHC11B, BMF, HR, CPNE4, PPARGC1A, KIAA0513, DICER1, PRSS12, ADGRL1, LRRC4B, KDM5C, FBXO21, LIN7A, INSYN1, ROBO1, MYH15, CALM3, NBL1, BRSK2, CCNL2P1, RABEP1, HSPA4L, CHST11, ITM2A,
PPP2R1A, UBR5, TET2, VSTM2L, ATP6V0A1, LRP3, ATP8A1, DNM3, CNTN5, KIF1B, RAB3A, SPTAN1, RRM2B, RORA, CDS2, AKAP8L, SECISBP2L, PPP1R37, AEN, CCSER1, SCN2A, AVL9, HAND2, THRA, MAP2,
KCNJ9, PCLO, GPR149, OR7K1P, AC009014.3, GDF11, SLAIN1, REV3L, KCNJ4, SPG11, RALGAPA1, ABHD8, HOXA9, BBC3, ATP2B3, ZC3H6, ASPNAT, CAND1, DUX4L8, RPP25, SRGAP3, DUX4L4, IGFBP2, SF3B1, TXLNB,
MGA, PPP2R2B, ZBTB4, KDM5B, PTH, SNN, KIFC2, GASK1B, RP11-3L10.2, ZNF91, ZFAT, GUCY1A2, VPS13D, FAM13C, DOK6, KALRN, ARHGAP20, ZBTB37, SFPQ, EXOC4, CLTC, PPFIA3, SYT11, MEI4, FBXW7,
OR11M1P, TMEM100, SUGP2, HLA-B, ATF4, ZNF274, RMND5A, SMIM10L2B, EVI5L, DHX30, PLCXD2, FAM131B, SNPH, RANBP2, TCF20, SCAF8, TUB, CHD8, GSR, PLEKHH3, NCDN, HIP1R, AMBN, SMARCC2, HECTD4,
RLF, POU2AF2, NRXN1, LRFN2, ZNF385D, SESN3, CACNA1I, HIVEP2, TMEM229B, NR1D1, LGI3, MGAT4C, DYNC1I1, PHF3, ZFR, FAM53B, HOXA10, CDK5R1, LNX1, STRN4, ZNF776, MAPK8IP1, MIA3, VOPP1, CLPB,
ATP6V1G2, CYP26A1, RAX, ADAM22, VPS41, PKN1, WDFY3, SLC7A14, ZDBF2, ROCK1P1, PNOC, RLIM, WRNIP1, ADCY1, CTNNB1, NEXMIF, MTOR, SCG2, SCD5, RNF40, CDS1, PKIA, TPPP, DHRS3, DYNC1H1
